Relations of Homo sapiens LIN7B in curated interaction databases, through Pathway Commons

LIN7B interacts with ABCA1 (IntAct) [PMID 16192269]; APBA1 (BioGRID) [PMID 14960569, 33961781]; APC (BioGRID) [PMID 33961781]; ARHGEF26 (BioGRID) [PMID 33961781]; ASIC3 (BIND/BioGRID) [PMID 15317815]; CASK (IntAct/BioGRID) [PMID 14960569, 32296183, 32707033, 33961781]; CEP20 (BioGRID) [PMID 33961781]; CLTCL1 (BioGRID) [PMID 33961781]; DDX39A (BioGRID) [PMID 32393512]; DLG1 (BioGRID) [PMID 33961781]; DLG4 (BioGRID) [PMID 10341223]; DTNB (BioGRID) [PMID 33961781]; ENKD1 (IntAct/BioGRID) [PMID 32296183]; GRIN2B (BioGRID) [PMID 10341223]; KCNJ12 (BioGRID) [PMID 14960569, 15024025]; KCNJ4 (IntAct/BioGRID) [PMID 11742811]; KIF26B (BioGRID) [PMID 33961781]; LIN7C (IntAct/BioGRID) [PMID 26186194, 28514442, 33961781]; MAK16 (IntAct/BioGRID) [PMID 32296183]; MOV10 (BioGRID) [PMID 22658674]; MPDZ (BioGRID) [PMID 33961781]; MPP2 (IntAct/BioGRID) [PMID 28514442, 32296183, 33961781]; MPP3 (IntAct/BioGRID) [PMID 32296183, 33961781]; MPP7 (IntAct/BioGRID) [PMID 32296183, 33961781]; NTAQ1 (IntAct/BioGRID) [PMID 32296183].
LIN7B interacts with PALS1 (IntAct/BioGRID) [PMID 28514442, 32296183, 33961781]; PALS2 (IntAct/BioGRID) [PMID 32296183, 33961781]; PATJ (IntAct/BioGRID) [PMID 28514442, 33961781]; PLEKHA4 (BioGRID) [PMID 31091453]; POLE4 (BioGRID) [PMID 33961781]; PSMB1 (IntAct/BioGRID) [PMID 32296183]; PXDC1 (BioGRID) [PMID 33961781]; RABGAP1L (BioGRID) [PMID 33961781]; SNTB2 (BioGRID) [PMID 33961781]; TCEANC (IntAct/BioGRID) [PMID 32296183]; TRAPPC12 (IntAct/BioGRID) [PMID 32296183]; UTRN (BioGRID) [PMID 33961781].
LIN7B is in a complex with APBA1 (IntAct) [PMID 10846156, 14681455, 15863617]; CASK (IntAct) [PMID 10846156, 14681455, 15863617].